abolished tRNA splicing
Schizosaccharomyces pombe, PomBase single-locus phenotype annotations

A cellular process phenotype observed in the vegetative growth phase of the life cycle in which the splicing tRNA substrates does not occur.

Identifier: FYPO:0003655
Synonyms: abolished tRNA splicing during vegetative growth; abolished tRNA splicing, via endonucleolytic cleavage and ligation; tRNA splicing abolished
Parent terms: is a abnormal RNA processing

Genes whose perturbation gives this phenotype (1):
- ptp4 (phosphatidate cytidylyltransferase Ptp4): ptp4- (unknown, Not assayed or wild type, Other) PMID:11955632
